Gene list: KATNBL1
Species: Homo sapiens
Database: Harmonizome dataset Pathway Commons Protein-Protein Interactions
Description: katanin p80 subunit B-like 1.  (NCBI Entrez Gene Database, 79768)
Link: http://www.ncbi.nlm.nih.gov/gene/79768
Set type: interacting protein
Association: protein-protein associations from low-throughput or high-throughput protein-protein interaction data
Measurement: association by data aggregation

Genes (7):
CA12, ELAVL1, HAP1, HNF4A, KAT7, ONECUT1, PDPK1
